# malonate catabolic process

Organism: Bos taurus
Source: Gene Ontology annotations
Aspect: biological process
Evidence codes: IEA electronic annotation

The chemical reactions and pathways resulting in the breakdown of malonate, the propanedioate ion.

Genes annotated directly (1):
- ACSF3 (acyl-CoA synthetase family member 3): involved in, IEA

Identifier: GO:0090410
Parent terms: is a dicarboxylic acid catabolic process
